Organism: Homo sapiens
Source: Harmonizome dataset GO Biological Process Annotations 2015
Set type: biological process

Genes (15):
- OGT (O-linked N-acetylglucosamine (GlcNAc) transferase)
- KANSL2 (KAT8 regulatory NSL complex subunit 2)
- MEAF6 (MYST/Esa1 associated factor 6)
- PHF20 (PHD finger protein 20)
- MCRS1 (microspherule protein 1)
- JADE1 (jade family PHD finger 1)
- JADE2 (jade family PHD finger 2)
- HCFC1 (host cell factor C1)
- WDR5 (WD repeat domain 5)
- KANSL1 (KAT8 regulatory NSL complex subunit 1)
- JADE3 (jade family PHD finger 3)
- KAT7 (lysine acetyltransferase 7)
- ING4 (inhibitor of growth family member 4)
- KAT8 (lysine acetyltransferase 8)
- KANSL3 (KAT8 regulatory NSL complex subunit 3)

Gene list: histone h4-k8 acetylation
The modification of histone H4 by the addition of an acetyl group to a lysine residue at position 8 of the histone. (Gene Ontology, GO_0043982)
Link: http://amigo.geneontology.org/amigo/term/GO:0043982
